Disease: congenital disorder of glycosylation type IIi
Species: Danio rerio
Database: Alliance of Genome Resources disease annotations
Description: A congenital disorder of glycosylation type II that has material basis in a mutation of the COG5 gene on chromosome 7q22.3.
Identifier: DOID:0070261
Synonyms: carbohydrate deficient glycoprotein syndrome type IIi; CDG2I; CDG IIi; CDGIIi; CDG syndrome type IIi; COG5-CDG
Parent terms: is a congenital disorder of glycosylation type II; is a autosomal recessive disease
Evidence codes: IEA electronic annotation

Associated genes (1):
- cog5 (component of oligomeric golgi complex 5): implicated via orthology, IEA based on COG5 (Hsa)
